spermidine transmembrane transporter activity
Saccharomyces cerevisiae S288C, Gene Ontology annotations

Enables the transfer of spermidine, N-(3-aminopropyl)-1,4-diaminobutane, from one side of a membrane to the other.

Identifier: GO:0015606
Parent terms: is a polyamine transmembrane transporter activity
Aspect: molecular function
Evidence codes: IBA biological aspect of ancestor; IDA direct assay; IEA electronic annotation; IMP mutant phenotype

Genes annotated directly (4):
- DUR3 (Dur3p): enables, IDA PMID:17218313; IMP PMID:17218313; IBA; IEA
- SAM3 (bifunctional polyamine/amino acid permease SAM3): enables, IDA PMID:17218313; IMP PMID:17218313
- TPO1 (polyamine transporter TPO1): enables, IMP PMID:11171066; IDA PMID:15637075; IMP PMID:15637075
- TPO4 (Tpo4p): enables, IMP PMID:11171066; IBA
